# plasma membrane repair

Organism: Homo sapiens
Source: Harmonizome dataset GO Biological Process Annotations 2015
Set type: biological process

The resealing of a cell plasma membrane after cellular wounding due to, for instance, mechanical stress. (Gene Ontology, GO_0001778)

Genes (8):
AHNAK2 CAV3 DYSF MYH10 MYH2 MYOF SYT7 TRIM72

Link: http://amigo.geneontology.org/amigo/term/GO:0001778
